Organism: Macaca mulatta
Source: Gene Ontology annotations
Aspect: biological process
Evidence codes: IBA biological aspect of ancestor; IEA electronic annotation; ISS sequence or structural similarity

Genes annotated directly (1):
- CD47 (CD47 molecule): involved in, IEA; IBA

Genes annotated directly: involved in, IEA (22):
- TULP1 (TUB like protein 1)
- IL2RG (interleukin 2 receptor subunit gamma)
- CALR (calreticulin)
- LYAR (Ly1 antibody reactive)
- AZU1 (azurocidin 1)
- FPR2 (formyl peptide receptor 2)
- IL2RB (interleukin 2 receptor subunit beta)
- PYCARD (PYD and CARD domain containing)
- MERTK (MER proto-oncogene, tyrosine kinase)
- IL15RA (interleukin 15 receptor subunit alpha)
- PRKACA (protein kinase cAMP-activated catalytic subunit alpha)
- AHSG (alpha 2-HS glycoprotein)
- TREM2 (triggering receptor expressed on myeloid cells 2)
- LMAN2 (lectin, mannose binding 2)
- PTPRC (protein tyrosine phosphatase receptor type C)
- STAT3 (signal transducer and activator of transcription 3)
- SOD1 (superoxide dismutase 1)
- CLEC7A (C-type lectin domain containing 7A)
- CAMK1D (calcium/calmodulin dependent protein kinase ID)
- DOCK2 (dedicator of cytokinesis 2)
- TUB (TUB bipartite transcription factor)
- CYBA (cytochrome b-245 alpha chain)

Genes annotated directly: involved in, IBA (10):
- FCGR1A (Fc gamma receptor Ia)
- FCGR2A (Fc gamma receptor IIa)
- LOC701715
- LOC715912 (signal-regulatory protein beta-1)
- LOC716034 (signal-regulatory protein gamma)
- MBL1 (mannose binding lectin 1)
- MBL2 (mannose binding lectin 2)
- SFTPA1 (surfactant protein A1)
- SFTPD (surfactant protein D)
- SIRPA (signal regulatory protein alpha)

Genes annotated directly: involved in, IEA; ISS (4):
APOA1, APOA2, GAS6, IL15

Further genes annotated to more specific terms (18):
ALLC, ANO6, APPL2, C3, C4B, CD5L, COLEC10, COLEC11, F2RL1, FCN3, LOC712405, LOC714514, LOC721200, LOC723314, MYO18A, NCKAP1L, RAB31, STAP1

GO term: positive regulation of phagocytosis
Any process that activates or increases the frequency, rate or extent of phagocytosis.
Identifier: GO:0050766
Synonyms: up regulation of phagocytosis; up-regulation of phagocytosis; upregulation of phagocytosis
Parent terms: is a positive regulation of endocytosis; is a regulation of phagocytosis
Regulates: positively regulates phagocytosis
Child terms with annotated genes: positive regulation of phagocytosis, engulfment (9); positive regulation of opsonization (7); positive regulation of Fc-gamma receptor signaling pathway involved in phagocytosis (1); positive regulation of apoptotic cell clearance (6)
